Disease: Noonan syndrome 11
Species: Xenopus tropicalis
Database: Alliance of Genome Resources disease annotations
Description: A Noonan syndrome characterized by clinical characteristics of Noonan syndrome, varying impairment of intellectual development, and cardiac hypertrophy that has material basis in heterozygous mutation in the MRAS gene on chromosome 3q22.3.
Identifier: DOID:0112169
Synonyms: MRAS-RELATED CONDITION; NS11
Parent terms: is a autosomal dominant disease; is a Noonan syndrome
Evidence codes: IEA electronic annotation

Associated genes (1):
- mras (muscle RAS oncogene homolog): implicated via orthology, IEA based on MRAS (Hsa)
